Set: presynaptic membrane organization (GO:0097090)
Species: Drosophila melanogaster
Database: FlyEnrichr library GO Biological Process 2018
Set type: genes annotated to a Gene Ontology biological process

Genes (11):
CG10339, Fur1, Gli, Nlg1, Nlg2, Nlg3, Nlg4, Nrx-1, Nrx-IV, Ten-a, Ten-m
